short-chain fatty acid transmembrane transporter activity
Mus musculus, Gene Ontology annotations

Enables the transfer of short-chain fatty acids from one side of a membrane to the other. A short-chain fatty acid has an aliphatic tail containing fewer than 6 carbons.

Identifier: GO:0015636
Parent terms: is a fatty acid transmembrane transporter activity
Child terms with annotated genes: propionate transmembrane transporter activity (1)
Aspect: molecular function
Evidence codes: IDA direct assay; IEA electronic annotation; ISO sequence orthology

Genes annotated directly (2):
- Cd36 (CD36 molecule): enables, IEA; ISO
- Slc5a8 (solute carrier family 5 (iodide transporter), member 8): enables, IDA PMID:15322102

Genes annotated directly: enables, ISO (6):
Slc22a28, Slc22a27, Slc22a30, Slc22a29, Slc22a26, Slc22a19
